OMIM Gene-Disease Associations
Organism: Homo sapiens
Source: Harmonizome
Disease- or phenotype-causing gene mutations for heritable human diseases or phenotypes curated from biomedical publications

## hypospadias 2, x-linked
Genes: MAMLD1

## renal carcinoma, chromophobe, somatic
Genes: FLCN

## mucolipidosis iii gamma
Genes: GNPTG

## amyloidosis, hereditary, transthyretin-related
An amyloidosis that is characterized by a loss of sensation in the extremities, cardiomyopathy, nephropathy, vitreous opacities, and CNS amyloidosis resulting from abnormal deposits of amyloid protein in the body's organs and tissues and has_material_basis_in autosomal dominant inheritance of mutations in the TTR gene. (Human Disease Ontology, DOID_0050638)
Genes: TTR

## hyperinsulinemic hypoglycemia, familial, 1
Genes: ABCC8

## spinocerebellar ataxia 10
Genes: ATXN10

## deafness, autosomal recessive 36
Genes: ESPN

## lactase deficiency, congenital
Genes: LCT

## chromosome 7q11.23 deletion syndrome, distal, 1.2mb
Genes: DEL7Q11.23

## basal cell carcinoma, somatic
Genes: PTCH1, PTCH2, RASA1, SMO

## {abacavir hypersensitivity, susceptibility to}
Genes: HLA-B

## cardiomyopathy, familial hypertrophic, 19
Genes: CALR3

## {epilepsy, idiopathic generalized, 10}
Genes: GABRD

## [hematocrit/hemoglobin quantitative trait locus 2]
Genes: HCHGQ2

## {glioma susceptibility 1}
Genes: TP53

## hyperparathyroidism, familial primary
Genes: CDC73

## wilms tumor, type 1
Genes: WT1

## mitochondrial complex 1 deficiency
Genes: NDUFAF5

## ectodermal dysplasia 4, hair/nail type
Genes: KRT85

## polydactyly, postaxial, types a1 and b
Genes: GLI3

## hypogonadotropic hypogonadism 11 with or without anosmia
Genes: TACR3

## {gene expression, variation in, qtl}
Genes: GEVQ1, GEVQ2

## hyperphosphatasia with mental retardation syndrome 1
Genes: PIGV

## amyotrophic lateral sclerosis and/or frontotemporal dementia
A type of ALS caused_by mutation located_in C9ORF72 gene located_in chromosome 9. It is characterized by adult onset of either frontotemporal dementia and/or amyotrophic lateral sclerosis. (Human Disease Ontology, DOID_0060213)
Genes: C9orf72

## hypogonadotropic hypogonadism 17 with or without anosmia
Genes: SPRY4

## microphthalmia, isolated 7
Genes: GDF3

## popliteal pterygium syndrome 1
Genes: IRF6

## cataract 23
Genes: CRYBA4

## [kappa light chain deficiency]
Genes: IGKC

## bare lymphocyte syndrome, type ii, complementation group a
Genes: CIITA

